Gene set: porphyrin-containing compound biosynthetic process (GO:0006779)
Species: Saccharomyces cerevisiae
Database: YeastEnrichr library GO Biological Process 2018
Set type: genes annotated to a Gene Ontology biological process

Genes (12):
- HEM1 (5-aminolevulinate synthase)
- HEM12 (uroporphyrinogen decarboxylase HEM12)
- HEM14 (oxygen-dependent protoporphyrinogen oxidase)
- AAC1 (ADP/ATP carrier protein AAC1)
- HEM4 (uroporphyrinogen-III synthase HEM4)
- HEM15 (ferrochelatase HEM15)
- COX10 (protoheme IX farnesyltransferase)
- HEM2 (porphobilinogen synthase HEM2)
- YMC1 (organic acid transporter)
- HEM13 (coproporphyrinogen oxidase)
- HEM25 (Hem25p)
- HEM3 (hydroxymethylbilane synthase)
